Organism: Drosophila melanogaster
Source: Gene Ontology annotations
Aspect: biological process
Evidence codes: IMP mutant phenotype

Genes annotated directly (3):
- msk (moleskin): involved in, IMP PMID:16308331
- rho (rhomboid): involved in, IMP PMID:16308331
- wg (wingless): involved in, IMP PMID:10860999; IMP PMID:10995384

GO term: wing cell fate specification
The process in which a cell in the larval wing imaginal disc becomes capable of differentiating autonomously into a wing cell, if left in its normal environment.
Identifier: GO:0035311
Parent terms: is a cell fate specification involved in pattern specification; part of wing and notum subfield formation
